microRNA set: regulation of cellular component organization (GO:0051128)
Species: Rattus norvegicus
Database: miEAA, GO Annotations indirect mature

microRNAs (1):
rno-miR-29b-3p
